Organism: Homo sapiens
Source: DGIdb

Targets (4):
- AAK1 (AP2 associated kinase 1): inhibitor; GuideToPharmacology
- BMP2K (BMP2 inducible kinase): inhibitor; GuideToPharmacology
- STK16 (serine/threonine kinase 16): inhibitor; GuideToPharmacology
- TYK2 (tyrosine kinase 2): inhibitor; GuideToPharmacology

Compound: COMPOUND 13 [PMID: 34333981]
